# regulation of interleukin-1 production

Organism: Sus scrofa
Source: Gene Ontology annotations
Aspect: biological process
Evidence codes: IDA direct assay; IEA electronic annotation; ISS sequence or structural similarity

Any process that modulates the frequency, rate, or extent of interleukin-1 production.

Genes annotated directly (1):
- ANXA1 (annexin A1): involved in, IEA; ISS

Shown not to apply (1):
- PLA2G1B (phospholipase A2 group IB): acts upstream of, IDA PMID:15528384

Further genes annotated to more specific terms (48):
- AZU1 (azurocidin 1)
- ARRB2 (arrestin beta 2)
- PANX3 (pannexin 3)
- PANX2 (pannexin 2)
- ARG2 (arginase 2)
- ELF4 (E74 like ETS transcription factor 4)
- MYD88 (MYD88 innate immune signal transduction adaptor)
- TLR6 (toll like receptor 6)
- GAS6 (growth arrest specific 6)
- GLTPD2 (glycolipid transfer protein domain containing 2)
- GSDMD (gasdermin D)
- GBP5 (guanylate binding protein 5)
- WNT5A (Wnt family member 5A)
- TLR8 (toll like receptor 8)
- IL6 (interleukin 6)
- PANX1 (pannexin 1)
- JAK2 (Janus kinase 2)
- CASP1 (caspase 1)
- NLRP12 (NLR family pyrin domain containing 12)
- HSPB1 (heat shock protein family B (small) member 1)
- ISL1 (ISL LIM homeobox 1)
- MALT1 (MALT1 paracaspase)
- USP50 (ubiquitin specific peptidase 50)
- TREM2 (triggering receptor expressed on myeloid cells 2)
- CCL3L1 (chemokine (C-C motif) ligand 3-like 1)
- PYCARD (PYD and CARD domain containing)
- F2RL1 (F2R like trypsin receptor 1)
- NR1H4 (nuclear receptor subfamily 1 group H member 4)
- EGR1 (early growth response 1)
- INAVA (innate immunity activator)
- TNFAIP3 (TNF alpha induced protein 3)
- GHRL (ghrelin and obestatin prepropeptide)
- A0A8D1E428
- RIPK2 (receptor interacting serine/threonine kinase 2)
- PML (PML nuclear body scaffold)
- F2R (coagulation factor II thrombin receptor)
- CLEC7A (C-type lectin domain containing 7A)
- TYROBP (transmembrane immune signaling adaptor TYROBP)
- TNF (tumor necrosis factor)
- GHSR (growth hormone secretagogue receptor)
- TRIM16 (tripartite motif containing 16)
- SERPINB1 (serpin family B member 1)
- P2RX7 (purinergic receptor P2X 7)
- TMED10 (transmembrane p24 trafficking protein 10)
- APP (amyloid beta precursor protein)
- HAVCR2 (hepatitis A virus cellular receptor 2)
- TLR4 (toll like receptor 4)
- AGER (advanced glycosylation end-product specific receptor)

Identifier: GO:0032652
Synonyms: regulation of IL-1 production
Parent terms: is a regulation of cytokine production
Regulates: regulates interleukin-1 production
Child terms with annotated genes: regulation of interleukin-1 alpha production (1); regulation of interleukin-1 beta production (41); negative regulation of interleukin-1 production (12); positive regulation of interleukin-1 production (34)
